phospholipid metabolic process
Candida tropicalis MYA-3404, Gene Ontology annotations

The chemical reactions and pathways involving phospholipids, any lipid containing phosphoric acid as a mono- or diester.

Identifier: GO:0006644
Synonyms: phospholipid metabolism
Parent terms: is a lipid metabolic process; is a organophosphate metabolic process
Child terms with annotated genes: glycerophospholipid metabolic process (44); inositol phosphoceramide metabolic process (2); phospholipid biosynthetic process (43); phospholipid catabolic process (10); isopentenyl diphosphate metabolic process (1)
Aspect: biological process
Evidence codes: IEA electronic annotation

Genes annotated directly: acts upstream of or within, IEA (6):
CHO1, CHO2, CMD1, OPI1, OPI3, PLB5

Further genes annotated to more specific terms (59):
CTRG_00683, CTRG_01915, CTRG_05289, RER2, CTRG_06112, PLB4.5, CTRG_03300, CTRG_04738, PSD2, CTRG_02215, ALG9, CTRG_04730, CTRG_05556, INP51, PIKA, CTRG_02897, MCD4, GPI2, CTRG_02963, CTRG_05775, CTRG_02895, GPI7, GPI1, CCC2, CTRG_00131,
LPT1, FAB1, SMP3, CTRG_02511, SPO1, CTRG_05003, ECM39, CTRG_02894, MIT1, VPS34, STT4, CTRG_04284, CTRG_01633, CTRG_02830, INO1, CTRG_04055, CTRG_02896, PLB3, IPT1, CTRG_06238, CTRG_00151, PSD1, CTRG_04862, PEL1, SPT14,
GWT1, GDE1, ARV1, MVD, SEC14, GPI19, CTRG_01920, MSS4, SLC1
